Disease: Tuberculosis, Cutaneous
Species: Homo sapiens
Database: DisGeNET, all sources
UMLS: C0041309
Class: Disease or Syndrome

Score below 0.1, mostly text-mined (10):
- CAMP (cathelicidin antimicrobial peptide)
- DEFB4A (defensin beta 4A)
- HPD (4-hydroxyphenylpyruvate dioxygenase)
- IFNG (interferon gamma)
- CCN6 (cellular communication network factor 6)
- AGO2 (argonaute RISC catalytic component 2)
- VSX1 (visual system homeobox 1)
- DEFB103B (defensin beta 103B)
- DEFB103A (defensin beta 103A)
- DEFB4B (defensin beta 4B)
